Relations of Homo sapiens TLE3 in MSigDB transcription factor motif sets, through Pathway Commons

TLE3 has its expression controlled by AR; ATF6; ATP12A; CBFA2T2; CBFA2T3; CREB1; E2F1; E2F4; E4F1; EGR1; EGR4; FOXA1; FOXD1; FOXF2; FOXI1; FOXJ1; FOXO4; GATA1; HIF1A; HNF1A; LEF1; MAZ; MYB; MYC; MYCN.
TLE3 has its expression controlled by NKX2-1; PAX2; POU1F1; POU2F1; RB1; SRF; STAT5A; TCF12; TEF; TFAP4; TFDP1; TFDP2; VDR; YY1; ZBTB14.